FALLING RISK
Homo sapiens, Enrichr library GWAS Catalog 2025

Set type: genes mapped to variants associated with a trait
Resource: https://www.ebi.ac.uk/gwas

Genes (14):
- BCL11A (BCL11 transcription factor A)
- BDNF (brain derived neurotrophic factor)
- CTNNBL1 (catenin beta like 1)
- DRD1 (dopamine receptor D1)
- FHIT (fragile histidine triad diadenosine triphosphatase)
- INKA2 (inka box actin regulator 2)
- MPPED2 (metallophosphoesterase domain containing 2)
- NTNG1 (netrin G1)
- PRPF31 (pre-mRNA processing factor 31)
- RPL10L (ribosomal protein L10 like)
- TRERF1 (transcriptional regulating factor 1)
- TSHZ3 (teashirt zinc finger homeobox 3)
- TSPAN4 (tetraspanin 4)
- ZNF536 (zinc finger protein 536)
